GO term: oxidoreductase activity, acting on CH-OH group of donors
Species: Nakaseomyces glabratus CBS 138
Database: Gene Ontology annotations
Description: Catalysis of an oxidation-reduction (redox) reaction in which a CH-OH group act as a hydrogen or electron donor and reduces a hydrogen or electron acceptor.
Identifier: GO:0016614
Parent terms: is a oxidoreductase activity
Child terms with annotated genes: malate dehydrogenase activity (4); oxidoreductase activity, acting on the CH-OH group of donors, NAD or NADP as acceptor (28); oxidoreductase activity, acting on the CH-OH group of donors, oxygen as acceptor (1)
Aspect: molecular function
Evidence codes: IEA electronic annotation

Genes annotated directly (1):
- ZWF1 (glucose-6-phosphate dehydrogenase): enables, IEA

Further genes annotated to more specific terms (29):
ADH6, CAGL0D04752g, CAGL0E01705g, CAGL0E06138g, CAGL0H03663g, CAGL0H04125g, CAGL0J08272g, CAGL0J09394g, CAGL0K10780g, CAGL0L01111g, CAGL0L02035g, CAGL0L06798g, CAGL0L10538g, CAGL0M11484g, CAGL0M12837g, CAGL0M14047g, ERG26, GPD1, GPD2, GRE2(B), HIS4, HMG1, IDH1, IDH2, IDP1,
IDP2, LEU2, LYS12, MDH1
